Gene set: Endothelial Cell Of Hepatic sinusoid - Liver
Species: Homo sapiens
Database: Enrichr library HuBMAP ASCTplusB augmented 2022
Set type: marker genes of a cell type
Resource: https://hubmapconsortium.github.io/ccf-asct-reporter/

Genes (103):
- ABI3 (ABI family member 3)
- ACVRL1 (activin A receptor like type 1)
- ADA2 (adenosine deaminase 2)
- ADCY4 (adenylate cyclase 4)
- ADGRA2 (adhesion G protein-coupled receptor A2)
- ADGRF5 (adhesion G protein-coupled receptor F5)
- AEBP1 (AE binding protein 1)
- APLNR (apelin receptor)
- AQP1 (aquaporin 1 (Colton blood group))
- ARHGAP25 (Rho GTPase activating protein 25)
- ARHGEF15 (Rho guanine nucleotide exchange factor 15)
- ARHGEF6 (Rac/Cdc42 guanine nucleotide exchange factor 6)
- BCL6B (BCL6B transcription repressor)
- BGN (biglycan)
- BTNL9 (butyrophilin like 9)
- C1QTNF1 (C1q and TNF related 1)
- C1QTNF5 (C1q and TNF related 5)
- CALCRL (calcitonin receptor like receptor)
- CCDC3 (coiled-coil domain containing 3)
- CD34 (CD34 molecule)
- CD93 (CD93 molecule)
- CDH5 (cadherin 5)
- CLEC14A (C-type lectin domain containing 14A)
- CLEC1A (C-type lectin domain family 1 member A)
- CLEC3B (C-type lectin domain family 3 member B)
- CMKLR1 (chemerin chemokine-like receptor 1)
- CNRIP1 (cannabinoid receptor interacting protein 1)
- COL5A1 (collagen type V alpha 1 chain)
- COL6A2 (collagen type VI alpha 2 chain)
- CYRIA (CYFIP related Rac1 interactor A)
- CYYR1 (cysteine and tyrosine rich 1)
- DCHS1 (dachsous cadherin-related 1)
- DIPK2B (divergent protein kinase domain 2B)
- ECM1 (extracellular matrix protein 1)
- ECSCR (endothelial cell surface expressed chemotaxis and apoptosis regulator)
- EMCN (endomucin)
- ENG (endoglin)
- ERG (ETS transcription factor ERG)
- EXOC3L2 (exocyst complex component 3 like 2)
- FAM167B (family with sequence similarity 167 member B)
- FBXL7 (F-box and leucine rich repeat protein 7)
- FEZ1 (fasciculation and elongation protein zeta 1)
- FGD5 (FYVE, RhoGEF and PH domain containing 5)
- FILIP1 (filamin A interacting protein 1)
- FLT1 (fms related receptor tyrosine kinase 1)
- FLT4 (fms related receptor tyrosine kinase 4)
- FXYD6 (FXYD domain containing ion transport regulator 6)
- GGT5 (gamma-glutamyltransferase 5)
- GGTA1P
- GIMAP1 (GTPase, IMAP family member 1)
- GIMAP6 (GTPase, IMAP family member 6)
- GIPC3 (GIPC PDZ domain containing family member 3)
- GJA4 (gap junction protein alpha 4)
- GJA5 (gap junction protein alpha 5)
- GMFG (glia maturation factor gamma)
- GPR4 (G protein-coupled receptor 4)
- HCLS1 (hematopoietic cell-specific Lyn substrate 1)
- HLA-DPB1 (major histocompatibility complex, class II, DP beta 1)
- JAM2 (junctional adhesion molecule 2)
- KCTD12 (potassium channel tetramerization domain containing 12)
- LDB2 (LIM domain binding 2)
- LHFPL6 (LHFPL tetraspan subfamily member 6)
- LILRB5 (leukocyte immunoglobulin like receptor B5)
- LMO2 (LIM domain only 2)
- LRRC32 (leucine rich repeat containing 32)
- MEF2C (myocyte enhancer factor 2C)
- MGP (matrix Gla protein)
- MMRN2 (multimerin 2)
- MYCT1 (MYC target 1)
- NFASC (neurofascin)
- NHSL2 (NHS like 2)
- NOTCH4 (notch receptor 4)
- NPR1 (natriuretic peptide receptor 1)
- PCDH12 (protocadherin 12)
- PDE1B (phosphodiesterase 1B)
- PDE2A (phosphodiesterase 2A)
- PECAM1 (platelet and endothelial cell adhesion molecule 1)
- PLCB2 (phospholipase C beta 2)
- PLVAP (plasmalemma vesicle associated protein)
- PPP1R16B (protein phosphatase 1 regulatory subunit 16B)
- PRELP (proline and arginine rich end leucine rich repeat protein)
- PREX1 (phosphatidylinositol-3,4,5-trisphosphate dependent Rac exchange factor 1)
- PREX2 (phosphatidylinositol-3,4,5-trisphosphate dependent Rac exchange factor 2)
- PXDN (peroxidasin)
- RASIP1 (Ras interacting protein 1)
- RCSD1 (RCSD domain containing 1)
- RHOJ (ras homolog family member J)
- ROBO4 (roundabout guidance receptor 4)
- SCARF1 (scavenger receptor class F member 1)
- SH2D3C (SH2 domain containing 3C)
- SHE (Src homology 2 domain containing E)
- SLFN11 (schlafen family member 11)
- SPARCL1 (SPARC like 1)
- STAB1 (stabilin 1)
- TEK (TEK receptor tyrosine kinase)
- TIE1 (tyrosine kinase with immunoglobulin like and EGF like domains 1)
- TM4SF18 (transmembrane 4 L six family member 18)
- TMEM204 (transmembrane protein 204)
- TMEM255B (transmembrane protein 255B)
- TMEM273 (transmembrane protein 273)
- VSTM4 (V-set and transmembrane domain containing 4)
- VWF (von Willebrand factor)
- ZMAT1 (zinc finger matrin-type 1)
